GO term: defense response to tumor cell
Species: Rattus norvegicus
Database: Gene Ontology annotations
Description: Reactions triggered in response to the presence of a tumor cell that act to protect the cell or organism.
Identifier: GO:0002357
Parent terms: is a response to tumor cell; is a defense response
Aspect: biological process
Evidence codes: IBA biological aspect of ancestor; IEA electronic annotation; ISO sequence orthology; ISS sequence or structural similarity

Genes annotated directly (1):
- Prf1 (perforin 1): involved in, ISS; IBA; ISO

Genes annotated directly: involved in, ISO (6):
Dapk1, Dlec1, Laptm5, Plk5, Prdx2, Rela

Genes annotated directly: involved in, IEA; ISO (4):
Abi3, Spi1, Klf4, Rbms3
